Organism: Mus musculus
Source: Alliance of Genome Resources disease annotations
Evidence codes: IEA electronic annotation

Associated genes (1):
- Ctsa (cathepsin A): implicated via orthology, IEA based on CTSA (Hsa)

Disease: galactosialidosis
A lysosomal storage disease that is characterized by combined deficiency of beta-galactosidase and neuraminidase that has material basis in homozygous or compound heterozygous mutation in the CTSA gene on chromosome 20q13.
Identifier: DOID:0080540
Synonyms: cathepsin A deficiency; COMBINED DEFICIENCY OF SIALIDASE AND BETA GALACTOSIDASE; deficiency of cathepsin A; Goldberg syndrome; GSL; Lysosomal Protective Protein Deficiency
Parent terms: is a lysosomal storage disease
